Phenotype: nutrient uptake: absent (choline)
Species: Saccharomyces cerevisiae S288C
Database: Saccharomyces Genome Database phenotype annotations
Parent terms: is a nutrient uptake: absent

Genes whose perturbation gives this phenotype (1):
- HNM1 (Hnm1p): null, classical genetics PMID:2203793
